# MP_REDDISH_SKIN

Organism: Mus musculus
Source: MSigDB 2026.2.Mm, Mammalian Phenotype Ontology

skin has a more intense ruddy appearance than normal, often due to capillary congestion

Members (30):
Spink5, Elovl1, Sharpin, Dsg4, Kit, Pstpip2, Ercc2, Gba1, Relb, E2f2, Socs3, Abca12, Lamc2, Nfkbiz, Ctse, Krt10, Elovl4, Cers3, Pnpla1, Il36rn, St14, Irf2, Pkp3, Cyp4f39, Dgat1,
Nfkbia, Alox12b, Xpa, Itgb2, Tgm1

Exact source: MP:0001190
